Leydig cell insensitivity to gonadotropin
Homo sapiens, Human Phenotype Ontology gene annotations

Identifier: HP:0002929
Parent terms: is a Puberty and gonadal disorders

Genes with this phenotype in their diseases (1):
- ANOS1 (anosmin 1): hypogonadotropic hypogonadism 1 with or without anosmia (OMIM:308700)
